Organism: Homo sapiens
Source: Enrichr library DepMap CRISPR GeneDependency CellLines 2023
Set type: genes whose CRISPR knockout reduces the fitness of a cancer cell line
Resource: https://depmap.org/

Genes (530):
AANAT, ACD, ACE, ACSL3, ACSL4, ADAM11, ADSS2, AFDN, AHCYL1, AKT1, ALG5, ALG8, AMBRA1, AMY2A, ANKRD17, ANKRD54, AP3B1, ARF1, ARHGAP11A, ARID2, ARL8B, ARMC10, ARPC2, ARTN, ASF1B,
ASH1L, ASNS, ATP13A1, ATP23, ATP5MC1, ATP5MG, ATP6V0E1, AUP1, BAP1, BAZ1B, BCAR3, BCDIN3D, BCOR, BIRC2, BRD1, BRI3, BTAF1, BTBD3, C17orf58, C19orf25, C1orf122, C3orf38, CA5A, CAB39, CABIN1,
CACNG4, CASKIN2, CBFB, CBLL1, CBX1, CCDC12, CCDC22, CCDC43, CCNC, CCND2, CCNT1, CD276, CDC42EP4, CDC50A, CDH2, CDK6, CDS2, CEP135, CEP43, CEP95, CEPT1, CERS2, CFDP1, CHD7, CHTOP,
CIAO2A, CIT, CITED2, CITED4, CKS2, CLCC1, CLK2, CMIP, CNOT11, CNOT2, CNOT9, COG4, COG7, COIL, COMMD3, COMMD6, COXFA4, CPAMD8, CRK, CSH2, CSHL1, CSK, CTDNEP1, CTNND1, CUL2,
CXCL2, CYB561, CYB5B, DDX19A, DDX31, DEPDC1, DERL2, DIAPH3, DICER1, DIDO1, DLG5, DNAJA1, DNAJB6, DNAJC13, DOLK, DOLPP1, DOT1L, DUXA, DYRK1A, E2F3, EAF1, EEFSEC, EHMT2, EIF2AK4, EIF4EBP2,
EIF5B, ELMO2, EMC1, EMC4, EMC6, EMC8, EPOP, EXOC8, EXT1, EXT2, FAM50A, FAR2, FASN, FERMT2, FLCN, FLII, FNIP1, FOSL1, FOXO1, FRS2, GANAB, GATAD2A, GCN1, GET4, GGNBP2,
GLRX3, GNA13, GNAI2, GOLGA6B, GPI, GPR132, GPR142, GSTM4, H1-2, H2AC8, H3-3B, H3C1, H4C1, HAP1, HAPSTR1, HCFC1R1, HEATR3, HEMK2, HEXIM1, HID1, HIKESHI, HK2, HNRNPF, HSD17B12, HSD3B1,
HSF1, HUS1, IDH3A, IER3IP1, ILK, IMPDH2, INHBE, INPP5A, INTS10, INTS15, IPO5, IPPK, IRF2, IRS2, ISYNA1, ITGAV, ITGB1, ITGB5, JAZF1, JUN, KAT7, KATNB1, KCNH6, KCTD10, KCTD2,
KDM8, KIAA1143, KIAA2013, KIF14, KIF15, KIF18B, KIF2C, KIFBP, KLF16, KMT2A, KMT2B, KMT5B, KNTC1, KPNA2, KRAS, KRT31, KRT33A, KRTAP10-1, KRTAP10-9, KRTAP4-3, KRTAP4-8, KRTAP4-9, KRTCAP2, LAMTOR1, LAMTOR4,
LASP1, LCE3A, LENG8, LIMD2, LLPH, LMNA, LRRC41, LSM14A, LST1, LUC7L2, MAEA, MANF, MAP3K11, MAPK14, MAPKAP1, MAPRE1, MARCHF5, MARCHF6, MARCHF9, MARK2, MBTD1, MBTPS2, MDM2, MDM4, MEAF6,
MED10, MED13, MED15, MED19, MED23, MED24, MEMO1, MEN1, METTL1, METTL15, METTL2B, MEX3A, MFSD11, MICOS10, MIDEAS, MIOS, MLX, MMGT1, MPV17L2, MRPL58, MRPS7, MSL1, MSL2, MTMR3, MUS81,
MXRA7, MYF5, MYL6, NACC1, NAGLU, NASP, NCKAP1, NCOA4, NDE1, NDUFA13, NFE2L3, NFKBIE, NFRKB, NIPBL, NISCH, NME2, NONO, NPEPPS, NR2C2AP, NSUN5, NT5C, NUP35, NUP58, NXT1, OGA,
OLFML3, OR4C46, OR4K1, OR4N2, OR7G2, OST4, OTOP2, OTUD5, PABIR1, PAGR1, PAK4, PAPOLA, PAX7, PAXIP1, PCNP, PCNX3, PDCD5, PDCL, PDS5A, PFDN4, PGP, PHF12, PHF23, PI4KB, PIGH,
PIGS, PIK3CD, PIK3R2, PKN2, PLA2G12A, PLEKHM1, PMVK, POC1A, POGZ, POLG2, POLQ, POLR1G, POLR3D, PPIP5K2, PPM1D, PRDM10, PRDX2, PRKCA, PRKRIP1, PROCA1, PRPSAP1, PRRC2A, PSMD9, PSMF1, PSMG1,
PTAR1, PTK2, PTMS, PTP4A1, PXN, QKI, QRICH1, RAB10, RAB11A, RAB18, RAB37, RAB7A, RANBP9, RAPGEF1, RBBP7, RBM10, RBSN, RCE1, RELA, REM1, RFK, RGP1, RHBDF2, RHOA, RIC8A,
RICTOR, RMND5A, RNF168, RPIA, RPP25L, RPS27L, RPS6KA3, RRAGA, RRAGC, RRAS2, RSAD1, RSPH9, RSRC2, RUNX2, SAMD4B, SCAF1, SCAND1, SCFD2, SCG5, SCNM1, SCYL1, SEC62, SEMA4C, SEPHS1, SEPHS2,
SEPSECS, SERF2, SETD2, SETDB1, SHOC2, SIK1, SINHCAF, SIX1, SLC12A9, SLC25A28, SLC25A38, SLC2A1, SLC35B2, SLC38A12, SLC38A2, SLC39A10, SLC4A7, SLFNL1, SMARCD2, SMG8, SMIM3, SMURF2, SNAI2, SOCS3, SOS1,
SOWAHC, SOX10, SOX11, SOX9, SP1, SPIC, SPNS1, SPTSSA, SREK1, SSBP3, SSR2, SSTR2, STAG1, STARD7, STRADA, STT3A, STX4, STXBP3, SUZ12, SVBP, TACC3, TADA1, TAF1D, TAF4, TAF5L,
TAF6L, TAFAZZIN, TDG, TEAD3, TECR, TEDC2, TFAP4, THRAP3, TIPARP, TKT, TLCD1, TLN1, TM2D1, TM2D2, TM2D3, TM9SF2, TMEM165, TMEM167A, TMEM41B, TMOD3, TMSB10, TOX4, TP53BP2, TRAPPC2L, TRIO,
TSC22D2, TSLIG3B, TSPYL5, TULP4, TWF1, TXNRD1, UBE2G2, UBE2H, UBE2O, UBE2S, UBE2Z, UBR5, UCHL5, UNC50, UQCC3, UQCR11, USE1, USP1, USP32, VCL, VEZF1, VKORC1L1, VPS16, VPS29, VPS39,
VPS52, VPS54, VTI1B, WASHC3, WASHC5, WDR26, WDR48, WDR62, WIZ, WWTR1, XYLT2, YAP1, YIPF5, YJEFN3, YTHDF2, YWHAG, ZACN, ZBTB7A, ZC3H10, ZC3HC1, ZEB1, ZFC3H1, ZFP36L1, ZFP91, ZMYND8,
ZNF468, ZNF593, ZNF644, ZNF658, ZW10

Set: CW9019
